Organism: Homo sapiens
Source: Enrichr library Rummagene transcription factors
Set type: gene sets mined from supplementary tables of open-access papers
Resource: https://rummagene.com/

Genes (47):
CYP11B2, TRAPPC9, ADGRB1, KCNK9, SLURP1, GPR20, LYPD2, SLC45A4, NAPRT, PYCR3, SCRIB, RHPN1, ZC3H3, LYNX1-SLURP2, COL22A1, GML, MROH6, ZFP41, ZNF623, AGO2, MAFA, GFUS, PTK2, SACK1H, LY6K,
CYP11B1, MAPK15, LY6E, JRK, ARC, LY6D, ZNF696, PTP4A3, CHRAC1, LYNX1, PSCA, LY6H, THEM6, EEF1D, GSDMD, TOP1MT, TIGD5, GPIHBP1, DENND3, KHDRBS3, ZNF707, FAM135B

Gene list: PMC3348545-NIHMS263168-supplement-3.pdf-196-ZFAT ZFAT
Study: PMC3348545
